Organism: Escherichia coli K-12 MG1655
Source: iModulonDB, dataset modulome
Method: independent component analysis of an RNA expression compendium
Expression variance explained: 0.41%

Member genes:
- hyaA (b0972): hydrogenase 1 small subunit [Energy production and conversion]
- hyaB (b0973): hydrogenase 1 large subunit [Energy production and conversion]
- hyaC (b0974): hydrogenase 1 cytochrome b subunit [Energy production and conversion]
- hyaD (b0975): putative hydrogenase 1 maturation protease HyaD [Post-translational modification, protein turnover,and chaperones]
- hyaE (b0976): putative HyaA chaperone [Function unknown]
- hyaF (b0977): protein HyaF [Energy production and conversion]
- appC (b0978): cytochrome bd-II ubiquinol oxidase subunit I [Energy production and conversion]
- appB (b0979): cytochrome bd-II ubiquinol oxidase subunit II [Energy production and conversion]
- appA (b0980): periplasmic phosphoanhydride phosphatase/multiple inositol-polyphosphate phosphatase [Function unknown]
- adiC (b4115): arginine:agmatine antiporter [Amino acid transport and metabolism]
- adiA (b4117): arginine decarboxylase, degradative [Amino acid transport and metabolism]

iModulon: Microaerobic iModulon
Regulator: RpoS+Fis+NarP+NarL+AppY+YdeO+ArcA+IscR
Function: Hydrogenase 1 and cytochrome bd-II ubiquinol oxidase: microaerobic respiratory chain between hydrogen and oxygen
Category: Energy Metabolism
Overlap with the known regulon: precision 55%, recall 100%
